Disease: peroxisome biogenesis disorder 5A
Species: Xenopus laevis
Database: Alliance of Genome Resources disease annotations
Description: A Zellweger syndrome that has material basis in homozygous mutation in the PEX2 gene on chromosome 8q21.
Identifier: DOID:0080480
Synonyms: PBD5A; Peroxisome Biogenesis Disorder 5A (Zellweger)
Parent terms: is a peroxisomal biogenesis disorder; is a Zellweger syndrome
Evidence codes: IEA electronic annotation

Associated genes (1):
- pex2.L (peroxisomal biogenesis factor 2 L homeolog): implicated via orthology, IEA based on PEX2 (Hsa)
